Organism: Homo sapiens
Source: miEAA, miRPathDB GO Biological process mature

microRNAs (3):
hsa-miR-4507, hsa-miR-3940-5p, hsa-miR-128-3p

microRNA set: magnesium ion homeostasis
